Elevated expression in Epididymal clear cells (cell type)
Homo sapiens, Human Protein Atlas

Genes (227):
- NPPC: (cell type enhanced, 24.5 nCPM)
- ENSG00000111780: (cell type enhanced, 20.4 nCPM)
- SYNJ2BP: (cell type enhanced, 2.0 nCPM)
- PTH: (cell type enhanced, 2.0 nCPM)
- HSD17B14 (hydroxysteroid 17-beta dehydrogenase 14): (cell type enhanced, 57.2 nCPM)
- PKP2: (cell type enhanced, 263.3 nCPM)
- COCH: (cell type enhanced, 130.6 nCPM)
- VWA5B1: (cell type enhanced, 281.7 nCPM)
- IL17C: (cell type enhanced, 2.0 nCPM)
- ARL6IP1: (cell type enhanced, 165.3 nCPM)
- CLEC6A: (cell type enhanced, 2.0 nCPM)
- RNASEK-C17orf49: (cell type enhanced, 14.3 nCPM)
- CEACAM16: (cell type enhanced, 2.0 nCPM)
- ATP6V1C2: (cell type enhanced, 251.1 nCPM)
- INPP5J: (cell type enhanced, 30.6 nCPM)
- GADD45A: (cell type enhanced, 996.2 nCPM)
- CRYAB: (cell type enhanced, 1281.9 nCPM)
- TBX2: (cell type enhanced, 81.7 nCPM)
- NUTM2F: (cell type enhanced, 2.0 nCPM)
- KRT35: (cell type enriched, 4.1 nCPM)
- SAMD4A: (cell type enhanced, 920.6 nCPM)
- ERF: (cell type enhanced, 2.0 nCPM)
- COMMD3-BMI1: (cell type enhanced, 2.0 nCPM)
- KRT7: (cell type enhanced, 1586.1 nCPM)
- SHISA2: (cell type enhanced, 34.7 nCPM)
- SCUBE1: (cell type enhanced, 14.3 nCPM)
- ARMCX2: (cell type enhanced, 73.5 nCPM)
- RARRES2: (cell type enhanced, 834.9 nCPM)
- WDR72: (cell type enhanced, 259.2 nCPM)
- C19orf81: (cell type enhanced, 28.6 nCPM)
- SMIM44: (cell type enhanced, 6.1 nCPM)
- COL9A2: (cell type enhanced, 167.4 nCPM)
- BSND (barttin CLCNK type accessory subunit beta): (cell type enhanced, 38.8 nCPM)
- SH2D4B: (cell type enhanced, 34.7 nCPM)
- MYRFL: (cell type enhanced, 112.3 nCPM)
- ENSG00000288520: (cell type enhanced, 28.6 nCPM)
- ASMT: (cell type enhanced, 4.1 nCPM)
- CD8B2 (CD8B family member 2): (cell type enhanced, 2.0 nCPM)
- TBC1D3 (TBC1 domain family member 3): (cell type enriched, 6.1 nCPM)
- DMRT2: (cell type enhanced, 265.4 nCPM)
- CLCNKA: (cell type enhanced, 42.9 nCPM)
- C9orf78: (cell type enhanced, 338.9 nCPM)
- GPRASP1: (cell type enhanced, 4.1 nCPM)
- OGDHL: (cell type enhanced, 147.0 nCPM)
- ZNF99: (cell type enhanced, 12.2 nCPM)
- TBC1D3D: (group enriched, 2.0 nCPM)
- IFIT3: (cell type enhanced, 102.1 nCPM)
- NPM2: (cell type enhanced, 30.6 nCPM)
- RHBG: (cell type enhanced, 53.1 nCPM)
- SP5: (cell type enhanced, 16.3 nCPM)
- ENSG00000259784: (cell type enhanced, 8.2 nCPM)
- ABHD3: (cell type enhanced, 518.5 nCPM)
- COPRS: (cell type enhanced, 230.7 nCPM)
- GCLM: (cell type enhanced, 308.2 nCPM)
- BMP8A: (cell type enhanced, 26.5 nCPM)
- PRR5-ARHGAP8: (cell type enhanced, 14.3 nCPM)
- TMEM106C: (cell type enhanced, 347.0 nCPM)
- ARSL: (cell type enhanced, 38.8 nCPM)
- PLEK2: (cell type enhanced, 44.9 nCPM)
- UFSP1: (cell type enhanced, 6.1 nCPM)
- ATP6V1B1: (cell type enhanced, 167.4 nCPM)
- HAP1: (cell type enhanced, 65.3 nCPM)
- CPXM2: (cell type enhanced, 128.6 nCPM)
- KRTAP5-8: (cell type enriched, 12.2 nCPM)
- PACRG: (cell type enhanced, 1202.3 nCPM)
- HOXB7: (cell type enhanced, 65.3 nCPM)
- ZNF695: (cell type enhanced, 2.0 nCPM)
- CLDN9 (claudin 9): (cell type enhanced, 8.2 nCPM)
- ZNF385C: (cell type enhanced, 16.3 nCPM)
- HTR3B: (cell type enhanced, 2.0 nCPM)
- TMEM61: (cell type enhanced, 87.8 nCPM)
- CA8: (cell type enhanced, 279.7 nCPM)
- MUC20: (cell type enhanced, 6.1 nCPM)
- CTTNBP2: (cell type enhanced, 265.4 nCPM)
- SGK2: (cell type enhanced, 30.6 nCPM)
- HOXA2: (cell type enhanced, 4.1 nCPM)
- MATN1: (cell type enhanced, 67.4 nCPM)
- DNLZ: (cell type enhanced, 6.1 nCPM)
- ATP6V0B: (cell type enhanced, 843.1 nCPM)
- ATP6V1A: (cell type enhanced, 516.5 nCPM)
- ZNF217: (cell type enhanced, 206.2 nCPM)
- NUP62: (cell type enhanced, 2.0 nCPM)
- PTGER3 (prostaglandin E receptor 3): (cell type enhanced, 291.9 nCPM)
- BCAS4: (cell type enhanced, 57.2 nCPM)
- FOXI2: (group enriched, 20.4 nCPM)
- CAMK2N1: (cell type enhanced, 528.7 nCPM)
- ZNF165: (cell type enhanced, 263.3 nCPM)
- FOXI1: (group enriched, 353.1 nCPM)
- HOXB9: (group enriched, 4.1 nCPM)
- FYB2: (cell type enhanced, 381.7 nCPM)
- TAF9: (cell type enhanced, 2.0 nCPM)
- OR5AU1 (olfactory receptor family 5 subfamily AU member 1): (cell type enhanced, 2.0 nCPM)
- KCNH3: (cell type enhanced, 51.0 nCPM)
- GCSH: (cell type enhanced, 4.1 nCPM)
- CR1L (complement C3b/C4b receptor 1 like): (cell type enhanced, 18.4 nCPM)
- PRR15: (cell type enhanced, 71.4 nCPM)
- TMEM51: (cell type enhanced, 316.4 nCPM)
- LYRM9 (LYR motif containing 9): (cell type enhanced, 4.1 nCPM)
- OR1D2: (group enriched, 2.0 nCPM)
- FGF13: (cell type enhanced, 741.0 nCPM)
- DHRS7 (dehydrogenase/reductase 7): (cell type enhanced, 420.5 nCPM)
- ATAD3C: (cell type enhanced, 22.5 nCPM)
- OXCT1: (cell type enhanced, 534.8 nCPM)
- STAP1: (cell type enhanced, 616.5 nCPM)
- MORC1 (MORC family CW-type zinc finger 1): (cell type enhanced, 40.8 nCPM)
- SLC16A11: (cell type enhanced, 53.1 nCPM)
- MPC1: (cell type enhanced, 481.8 nCPM)
- ACOT1: (cell type enhanced, 22.5 nCPM)
- BCL2: (cell type enhanced, 841.0 nCPM)
- EIF4EBP3: (cell type enhanced, 36.7 nCPM)
- C1orf115: (cell type enhanced, 63.3 nCPM)
- FBN3: (cell type enhanced, 47.0 nCPM)
- CDKL4: (cell type enhanced, 55.1 nCPM)
- HSD11B1L: (cell type enhanced, 14.3 nCPM)
- FAM131C: (cell type enhanced, 30.6 nCPM)
- SLC71A1: (cell type enhanced, 14.3 nCPM)
- ZNF556: (cell type enhanced, 28.6 nCPM)
- BBC3 (BCL2 binding component 3): (cell type enhanced, 93.9 nCPM)
- AVPR1A: (cell type enhanced, 71.4 nCPM)
- CYP26C1: (cell type enhanced, 4.1 nCPM)
- CHCHD10: (cell type enhanced, 959.4 nCPM)
- CCNI2: (cell type enhanced, 44.9 nCPM)
- EN1 (engrailed homeobox 1): (cell type enhanced, 6.1 nCPM)
- DEPDC1B: (cell type enhanced, 67.4 nCPM)
- TRGC1: (cell type enhanced, 4.1 nCPM)
- SCUBE2: (cell type enhanced, 75.5 nCPM)
- GNPNAT1: (cell type enhanced, 110.2 nCPM)
- TMEM213: (cell type enhanced, 951.3 nCPM)
- NDUFA13: (cell type enhanced, 314.4 nCPM)
- CYP1A1: (cell type enhanced, 51.0 nCPM)
- ITIH5: (cell type enhanced, 224.5 nCPM)
- ESM1: (cell type enhanced, 16.3 nCPM)
- RTP4: (cell type enhanced, 36.7 nCPM)
- ENSG00000266953: (cell type enhanced, 2.0 nCPM)
- CFL2: (cell type enhanced, 175.6 nCPM)
- SPDYE9: (cell type enhanced, 2.0 nCPM)
- HEPACAM2 (HEPACAM family member 2): (cell type enhanced, 338.9 nCPM)
- ENSG00000268133: (cell type enhanced, 2.0 nCPM)
- STEAP1B: (cell type enhanced, 504.2 nCPM)
- ANO4: (cell type enhanced, 226.6 nCPM)
- ATP6V0D2: (cell type enhanced, 792.0 nCPM)
- KRT86 (keratin 86): (cell type enhanced, 87.8 nCPM)
- ASAH2: (group enriched, 8.2 nCPM)
- ENSG00000267261: (cell type enhanced, 12.2 nCPM)
- RAB40B: (cell type enhanced, 130.6 nCPM)
- CHST2 (carbohydrate sulfotransferase 2): (cell type enhanced, 59.2 nCPM)
- OIT3: (cell type enhanced, 14.3 nCPM)
- ATP6AP2: (cell type enhanced, 455.2 nCPM)
- CXCL10: (cell type enhanced, 89.8 nCPM)
- HOXA7: (cell type enhanced, 32.7 nCPM)
- KIF25: (cell type enhanced, 8.2 nCPM)
- ENSG00000283201: (cell type enhanced, 22.5 nCPM)
- EFCAB8: (cell type enhanced, 8.2 nCPM)
- CLEC3B: (cell type enhanced, 12.2 nCPM)
- C12orf75: (cell type enhanced, 1102.3 nCPM)
- NFKBIE (NFKB inhibitor epsilon): (cell type enhanced, 77.6 nCPM)
- SNX15: (cell type enhanced, 6.1 nCPM)
- RPS17: (cell type enhanced, 1602.4 nCPM)
- SPX: (cell type enhanced, 147.0 nCPM)
- PLAAT4: (cell type enhanced, 414.4 nCPM)
- MAGEH1: (group enriched, 336.8 nCPM)
- APOBEC3D (apolipoprotein B mRNA editing enzyme catalytic subunit 3D): (cell type enhanced, 2.0 nCPM)
- SVOPL: (cell type enhanced, 47.0 nCPM)
- NTN1: (cell type enhanced, 249.0 nCPM)
- ZC3H12A: (cell type enhanced, 224.5 nCPM)
- CLNK: (cell type enhanced, 485.8 nCPM)
- SRARP: (group enriched, 91.9 nCPM)
- RNASE12: (group enriched, 2.0 nCPM)
- PLCXD2: (cell type enhanced, 53.1 nCPM)
- MAP1B (microtubule associated protein 1B): (cell type enhanced, 622.6 nCPM)
- MAB21L3: (cell type enhanced, 44.9 nCPM)
- AIFM3: (cell type enhanced, 4.1 nCPM)
- PLA2G4F: (cell type enhanced, 20.4 nCPM)
- S100A5: (cell type enhanced, 2.0 nCPM)
- CNTNAP5 (contactin associated protein family member 5): (cell type enhanced, 694.0 nCPM)
- SLC27A4: (cell type enhanced, 234.8 nCPM)
- NDUFV2: (cell type enhanced, 122.5 nCPM)
- SH3BP4: (cell type enhanced, 200.0 nCPM)
- SOWAHA: (cell type enhanced, 44.9 nCPM)
- SLC43A2: (cell type enhanced, 49.0 nCPM)
- FAM24B: (cell type enhanced, 12.2 nCPM)
- PLEKHA4: (cell type enhanced, 61.2 nCPM)
- BLNK: (cell type enhanced, 210.3 nCPM)
- IFIT2: (cell type enhanced, 240.9 nCPM)
- ENSG00000290316: (cell type enhanced, 8.2 nCPM)
- CLCNKB: (group enriched, 338.9 nCPM)
- MACC1: (cell type enhanced, 526.7 nCPM)
- AMPD3: (cell type enhanced, 181.7 nCPM)
- MBD3L3: (cell type enhanced, 2.0 nCPM)
- ERP27: (cell type enhanced, 179.6 nCPM)
- INSYN1 (inhibitory synaptic factor 1): (cell type enhanced, 8.2 nCPM)
- ATP6V1G3: (cell type enhanced, 293.9 nCPM)
- DYNLRB1: (cell type enhanced, 159.2 nCPM)
- TUSC1: (cell type enhanced, 112.3 nCPM)
- ZNF468: (cell type enhanced, 2.0 nCPM)
- SMIM11: (cell type enhanced, 2.0 nCPM)
- TCIM: (cell type enhanced, 326.6 nCPM)
- TBX15: (cell type enhanced, 34.7 nCPM)
- TATDN2: (cell type enhanced, 2.0 nCPM)
- ATP6V0A4: (cell type enhanced, 277.6 nCPM)
- SYT10: (cell type enhanced, 34.7 nCPM)
- GABARAP: (cell type enhanced, 185.8 nCPM)
- GRB14: (cell type enhanced, 144.9 nCPM)
- RTP2: (cell type enhanced, 2.0 nCPM)
- HYAL4: (cell type enhanced, 42.9 nCPM)
- CCDC68: (cell type enhanced, 81.7 nCPM)
- CX3CL1: (cell type enhanced, 69.4 nCPM)
- MICOS10: (cell type enhanced, 251.1 nCPM)
- THRSP: (group enriched, 79.6 nCPM)
- KRTAP5-9: (cell type enhanced, 2.0 nCPM)
- DEFB1: (cell type enhanced, 1284.0 nCPM)
- ADGRF5: (cell type enhanced, 165.3 nCPM)
- HOXD1 (homeobox D1): (cell type enhanced, 20.4 nCPM)
- C1orf74: (cell type enhanced, 4.1 nCPM)
- STXBP6: (cell type enhanced, 298.0 nCPM)
- RND1 (Rho family GTPase 1): (cell type enhanced, 49.0 nCPM)
- ZKSCAN8P1: (cell type enhanced, 8.2 nCPM)
- PLLP: (cell type enhanced, 185.8 nCPM)
- AQP6: (group enriched, 79.6 nCPM)
- SLC38A11: (cell type enhanced, 106.1 nCPM)
- C1orf53: (cell type enhanced, 32.7 nCPM)
- VPS37D: (cell type enhanced, 30.6 nCPM)
- TM7SF2: (cell type enhanced, 144.9 nCPM)
- SEMA3C: (cell type enhanced, 502.2 nCPM)
- ENSG00000290318: (cell type enhanced, 6.1 nCPM)
- RASD2: (cell type enhanced, 12.2 nCPM)
- EPDR1: (cell type enhanced, 106.1 nCPM)
